Organism: Rattus norvegicus
Source: Rat Genome Database disease ontology annotations
Evidence codes: ISO sequence orthology

Genes annotated directly (1):
- Mrps28 (mitochondrial ribosomal protein S28): ISO from OMIM

Disease: combined oxidative phosphorylation deficiency 47
A combined oxidative phosphorylation deficiency that has material basis in homozygous or compound heterozygous mutation in the MRPS28 gene on chromosome 8q21.13.
Identifier: DOID:0112114
Synonyms: COXPD47
Parent terms: is a autosomal recessive disease; is a combined oxidative phosphorylation deficiency
